Organism: Homo sapiens
Source: miEAA, miRPathDB WikiPathways mature

microRNAs (7):
- hsa-miR-146a-5p
- hsa-miR-199a-5p
- hsa-miR-223-3p
- hsa-miR-451a
- hsa-miR-203a-3p
- hsa-miR-15a-5p
- hsa-miR-146b-5p

microRNA set: Role Altered Glycolysation of MUC1 in Tumour Microenvironment
